# Pulmonary neuroendocrine cell, Airway epithelium

Organism: Homo sapiens
Source: CellMarker 2.0
Tissue: Airway epithelium
Condition: normal

Marker genes (5):
- ASCL1 (achaete-scute family bHLH transcription factor 1): review (PMID 33442032)
- INSM1 (INSM transcriptional repressor 1): review (PMID 33442032)
- CHGA (chromogranin A): review (PMID 33442032)
- HOXB5 (homeobox B5): review (PMID 33442032)
- CALCA (calcitonin related polypeptide alpha): reported as CGRP; review (PMID 33442032)

Papers: Regulation of immune responses by the airway epithelial cell landscape. Nature reviews. Immunology 2021 (PMID 33442032)
